Organism: Mus musculus
Source: miEAA, miRBase Seed family mature

microRNAs (1):
mmu-miR-3962

microRNA set: GGUAGUA
